Organism: Homo sapiens
Source: Harmonizome dataset DisGeNET Gene-Phenotype Associations
Set type: phenotype
Association: gene-phenotype associations curated from genetic association studies
Measurement: genetic association by data aggregation from genome-wide association and other genetic association studies

Genes (14):
ARHGEF7, ASCC1, CD40, CRP, DAO, DAOA, FGF9, GBA1, NFKB1, NMNAT2, PRKCD, REM1, RTN4R, SNCA

Set: Prodromal Symptoms
Link: https://www.disgenet.org/browser/0/1/0/C3494358
